# retinitis pigmentosa 87

Organism: Xenopus laevis
Source: Alliance of Genome Resources disease annotations
Evidence codes: IEA electronic annotation

A retinitis pigmentosa characterized by slowly progressive visual disturbance and extensive choroid/retinal atrophy that has material basis in heterozygous mutation in the RPE65 gene on chromosome 1p31.3.

Associated genes (2):
- rpe65.S (retinal pigment epithelium-specific protein 65kDa S homeolog): implicated via orthology, IEA based on RPE65 (Hsa)
- rpe65.L (retinal pigment epithelium-specific protein 65kDa L homeolog): implicated via orthology, IEA based on RPE65 (Hsa)

Identifier: DOID:0112144
Synonyms: retinitis pigmentosa 87 with choroidal involvement; RP87
Parent terms: is a autosomal dominant disease; is a retinitis pigmentosa
